Organism: Drosophila melanogaster
Source: Alliance of Genome Resources curated wild-type expression

Genes expressed here (187):
- kuk: (embryonic stage 14, RNA in situ); (embryonic stage 13, RNA in situ); 2 more
- ctp: (embryonic stage 16, RNA in situ); (embryonic stage 14, RNA in situ); 2 more
- tmod: (embryonic stage 14, RNA in situ); (embryonic stage 16, RNA in situ); 2 more
- CG13305: (embryonic stage 13, RNA in situ); (embryonic stage 16, RNA in situ); 2 more
- Cp110: (embryonic stage 16, RNA in situ); (embryonic stage 15, RNA in situ); 2 more
- CG5359: (embryonic stage 14, RNA in situ); (embryonic stage 13, RNA in situ); 2 more
- wech: (embryonic stage 16, RNA in situ); (embryonic stage 15, RNA in situ); 2 more
- Gcat: (embryonic stage 14, RNA in situ); (embryonic stage 15, RNA in situ); 2 more
- CG31872: (embryonic stage 15, RNA in situ); (embryonic stage 13, RNA in situ); 2 more
- CG15097: (embryonic stage 13, RNA in situ); (embryonic stage 14, RNA in situ); 2 more
- Mcm7 (Minichromosome maintenance 7): (embryonic stage 13, RNA in situ); (embryonic stage 15, RNA in situ); 2 more
- Traf4: (embryonic stage 13, RNA in situ); (embryonic stage 16, RNA in situ); 2 more
- CG9135: (embryonic stage 13, RNA in situ); (embryonic stage 16, RNA in situ); 2 more
- Dus2: (embryonic stage 14, RNA in situ); (embryonic stage 16, RNA in situ); 2 more
- CG16789: (embryonic stage 16, RNA in situ); (embryonic stage 15, RNA in situ); 2 more
- Gli: (embryonic stage 16, RNA in situ); (embryonic stage 15, RNA in situ); 2 more
- qtc: (embryonic stage 16, RNA in situ); (embryonic stage 14, RNA in situ); 2 more
- gukh (GUK-holder): (embryonic stage 15, RNA in situ); (embryonic stage 13, RNA in situ); 2 more
- CG42724: (embryonic stage 16, RNA in situ); (embryonic stage 15, RNA in situ); 2 more
- ara: (embryonic stage 13, RNA in situ); (embryonic stage 15, RNA in situ); 2 more
- beat-IIa: (embryonic stage 13, RNA in situ); (embryonic stage 15, RNA in situ); 2 more
- CG14883: (embryonic stage 16, RNA in situ); (embryonic stage 13, RNA in situ); 2 more
- chinmo: (embryonic stage 14, RNA in situ); (embryonic stage 13, RNA in situ); 2 more
- Dnaaf5: (embryonic stage 15, RNA in situ); (embryonic stage 13, RNA in situ); 2 more
- CG11247: (embryonic stage 16, RNA in situ); (embryonic stage 15, RNA in situ); 2 more
- Agps (Alkylglycerone phosphate synthase): (embryonic stage 13, RNA in situ); (embryonic stage 14, RNA in situ); 2 more
- Nepl15: (embryonic stage 16, RNA in situ); (embryonic stage 15, RNA in situ); 2 more
- CG9876: (embryonic stage 16, RNA in situ); (embryonic stage 14, RNA in situ); 2 more
- Zn72D (Zinc-finger protein at 72D): (embryonic stage 15, RNA in situ); (embryonic stage 14, RNA in situ); 2 more
- dnd (dead end): (embryonic stage 15, RNA in situ); (embryonic stage 16, RNA in situ); 2 more
- Lpin: (embryonic stage 13, RNA in situ); (embryonic stage 15, RNA in situ); 2 more
- CycA: (embryonic stage 14, RNA in situ); (embryonic stage 13, RNA in situ); 2 more
- lbm: (embryonic stage 14, RNA in situ); (embryonic stage 16, RNA in situ); 2 more
- Spn88Ea: (embryonic stage 13, RNA in situ); (embryonic stage 15, RNA in situ); 2 more
- Aplip1: (embryonic stage 14, RNA in situ); (embryonic stage 15, RNA in situ); 2 more
- Kank: (embryonic stage 13, RNA in situ); (embryonic stage 15, RNA in situ); 2 more
- nrv2: (embryonic stage 15, RNA in situ); (embryonic stage 14, RNA in situ); 2 more
- rg: (embryonic stage 16, RNA in situ); (embryonic stage 14, RNA in situ); 2 more
- tap: (embryonic stage 13, RNA in situ); (embryonic stage 16, RNA in situ); 2 more
- CG31036: (embryonic stage 15, RNA in situ); (embryonic stage 14, RNA in situ); 2 more
- ush (u-shaped): (embryonic stage 14, RNA in situ); (embryonic stage 15, RNA in situ); 2 more
- CG5961: (embryonic stage 14, RNA in situ); (embryonic stage 16, RNA in situ); 2 more
- Src64B: (embryonic stage 15, RNA in situ); (embryonic stage 14, RNA in situ); 2 more
- CG1441: (embryonic stage 16, RNA in situ); (embryonic stage 14, RNA in situ); 2 more
- ap (apterous): (embryonic stage 16, RNA in situ); (embryonic stage 15, RNA in situ); 2 more
- kn: (embryonic stage 14, RNA in situ); (embryonic stage 15, RNA in situ); 2 more
- pont: (embryonic stage 16, RNA in situ); (embryonic stage 13, RNA in situ); 2 more
- CG10064: (embryonic stage 16, RNA in situ); (embryonic stage 13, RNA in situ); 2 more
- CG31121: (embryonic stage 14, RNA in situ); (embryonic stage 15, RNA in situ); 2 more
- nrv3: (embryonic stage 15, RNA in situ); (embryonic stage 16, RNA in situ); 2 more
- CG10958: (embryonic stage 16, RNA in situ); (embryonic stage 14, RNA in situ); 2 more
- CG18675: (embryonic stage 15, RNA in situ); (embryonic stage 16, RNA in situ); 2 more
- CG43693: (embryonic stage 16, RNA in situ); (embryonic stage 13, RNA in situ); 2 more
- rols: (embryonic stage 16, RNA in situ); (embryonic stage 15, RNA in situ); 2 more
- jef: (embryonic stage 16, RNA in situ); (embryonic stage 15, RNA in situ); 2 more
- pav: (embryonic stage 15, RNA in situ); (embryonic stage 16, RNA in situ); 2 more
- CG11883: (embryonic stage 16, RNA in situ); (embryonic stage 14, RNA in situ); 2 more
- DCX-EMAP: (embryonic stage 14, RNA in situ); (embryonic stage 15, RNA in situ); 2 more
- Efhc1.2: (embryonic stage 16, RNA in situ); (embryonic stage 15, RNA in situ); 2 more
- CG6225: (embryonic stage 14, RNA in situ); (embryonic stage 15, RNA in situ); 2 more
- CG6569: (embryonic stage 15, RNA in situ); (embryonic stage 13, RNA in situ); 2 more
- so: (embryonic stage 15, RNA in situ); (embryonic stage 16, RNA in situ); 2 more
- CG14968: (embryonic stage 14, RNA in situ); (embryonic stage 13, RNA in situ); 2 more
- CG14762: (embryonic stage 16, RNA in situ); (embryonic stage 13, RNA in situ); 2 more
- CAP: (embryonic stage 13, RNA in situ); (embryonic stage 16, RNA in situ); 2 more
- CG5435: (embryonic stage 13, RNA in situ); (embryonic stage 15, RNA in situ); 2 more
- Ptpmeg: (embryonic stage 16, RNA in situ); (embryonic stage 13, RNA in situ); 2 more
- shep: (embryonic stage 13, RNA in situ); (embryonic stage 15, RNA in situ); 2 more
- stan: (embryonic stage 13, RNA in situ); (embryonic stage 16, RNA in situ); 2 more
- dco: (embryonic stage 15, RNA in situ); (embryonic stage 16, RNA in situ); 2 more
- CG9372: (embryonic stage 14, RNA in situ); (embryonic stage 16, RNA in situ); 2 more
- CG6565: (embryonic stage 16, RNA in situ); (embryonic stage 15, RNA in situ); 2 more
- CG14253: (embryonic stage 13, RNA in situ); (embryonic stage 14, RNA in situ); 2 more
- pod1: (embryonic stage 14, RNA in situ); (embryonic stage 15, RNA in situ); 2 more
- Ppa: (embryonic stage 13, RNA in situ); (embryonic stage 14, RNA in situ); 2 more
- B-H1: (embryonic stage 16, RNA in situ); (embryonic stage 14, RNA in situ); 2 more
- D: (embryonic stage 13, RNA in situ); (embryonic stage 14, RNA in situ); 2 more
- Flo1: (embryonic stage 16, RNA in situ); (embryonic stage 14, RNA in situ); 2 more
- Set: (embryonic stage 16, RNA in situ); (embryonic stage 13, RNA in situ); 2 more
- scrt: (embryonic stage 15, RNA in situ); (embryonic stage 13, RNA in situ); 2 more
- CG5641: (embryonic stage 13, RNA in situ); (embryonic stage 14, RNA in situ); 2 more
- E(spl)m2-BFM: (embryonic stage 13, RNA in situ); (embryonic stage 15, RNA in situ); 2 more
- Kr: (embryonic stage 13, RNA in situ); (embryonic stage 16, RNA in situ); 2 more
- cpo: (embryonic stage 13, RNA in situ); (embryonic stage 15, RNA in situ); 2 more
- l(3)neo38: (embryonic stage 14, RNA in situ); (embryonic stage 15, RNA in situ); 2 more
- Dg: (embryonic stage 16, RNA in situ); (embryonic stage 15, RNA in situ); 2 more
- zld: (embryonic stage 14, RNA in situ); (embryonic stage 15, RNA in situ); 2 more
- Ama: (embryonic stage 14, RNA in situ); (embryonic stage 15, RNA in situ); 2 more
- Tektin-C: (embryonic stage 16, RNA in situ); (embryonic stage 15, RNA in situ); 2 more
- CG6126: (embryonic stage 13, RNA in situ); (embryonic stage 14, RNA in situ); 2 more
- Oseg4: (embryonic stage 14, RNA in situ); (embryonic stage 15, RNA in situ); 2 more
- GstD1: (embryonic stage 14, RNA in situ); (embryonic stage 13, RNA in situ); 2 more
- tipE: (embryonic stage 16, RNA in situ); (embryonic stage 14, RNA in situ); 2 more
- sbb: (embryonic stage 14, RNA in situ); (embryonic stage 13, RNA in situ); 2 more
- Df31: (embryonic stage 13, RNA in situ); (embryonic stage 15, RNA in situ); 2 more
- CG45105 (uncharacterized protein): (embryonic stage 13, RNA in situ); (embryonic stage 15, RNA in situ); 2 more
- nerfin-1: (embryonic stage 16, RNA in situ); (embryonic stage 13, RNA in situ); 2 more
- TTLL5: (embryonic stage 13, RNA in situ); (embryonic stage 16, RNA in situ); 2 more
- CG5446: (embryonic stage 13, RNA in situ); (embryonic stage 16, RNA in situ); 2 more
- CG7264: (embryonic stage 16, RNA in situ); (embryonic stage 15, RNA in situ); 2 more
- CG17549: (embryonic stage 15, RNA in situ); (embryonic stage 14, RNA in situ); 2 more
- Cap-D2: (embryonic stage 14, RNA in situ); (embryonic stage 15, RNA in situ); 2 more
- bbg: (embryonic stage 15, RNA in situ); (embryonic stage 16, RNA in situ); 2 more
- sna: (embryonic stage 15, RNA in situ); (embryonic stage 16, RNA in situ); 2 more
- Rab3: (embryonic stage 14, RNA in situ); (embryonic stage 16, RNA in situ); 2 more
- slow (slowdown): (embryonic stage 14, RNA in situ); (embryonic stage 15, RNA in situ); 2 more
- run: (embryonic stage 14, RNA in situ); (embryonic stage 13, RNA in situ); 2 more
- igl (igloo): (embryonic stage 14, RNA in situ); (embryonic stage 13, RNA in situ); 2 more
- SP1173: (embryonic stage 15, RNA in situ); (embryonic stage 13, RNA in situ); 2 more
- geminin: (embryonic stage 16, RNA in situ); (embryonic stage 13, RNA in situ); 2 more
- ct: (embryonic stage 15, RNA in situ); (embryonic stage 13, RNA in situ); 2 more
- Cht2: (embryonic stage 16, RNA in situ); (embryonic stage 13, RNA in situ); 2 more
- Gld: (embryonic stage 14, RNA in situ); (embryonic stage 16, RNA in situ); 2 more
- CG10338: (embryonic stage 16, RNA in situ); (embryonic stage 13, RNA in situ); 2 more
- mira: (embryonic stage 15, RNA in situ); (embryonic stage 13, RNA in situ); 2 more
- wrapper: (embryonic stage 15, RNA in situ); (embryonic stage 13, RNA in situ); 2 more
- CCT3: (embryonic stage 13, RNA in situ); (embryonic stage 15, RNA in situ); 2 more
- nudC (nudC): (embryonic stage 13, RNA in situ); (embryonic stage 14, RNA in situ); 2 more
- CG45075 (uncharacterized protein): (embryonic stage 13, RNA in situ); (embryonic stage 15, RNA in situ); 2 more
- CG1910: (embryonic stage 16, RNA in situ); (embryonic stage 15, RNA in situ); 2 more
- IFT46: (embryonic stage 16, RNA in situ); (embryonic stage 13, RNA in situ); 2 more
- CG16984: (embryonic stage 14, RNA in situ); (embryonic stage 15, RNA in situ); 2 more
- Tektin-A: (embryonic stage 16, RNA in situ); (embryonic stage 15, RNA in situ); 2 more
- Dnaaf6: (embryonic stage 15, RNA in situ); (embryonic stage 13, RNA in situ); 2 more
- fra: (embryonic stage 15, RNA in situ); (embryonic stage 16, RNA in situ); 2 more
- Klp61F: (embryonic stage 14, RNA in situ); (embryonic stage 13, RNA in situ); 2 more
- CG4576: (embryonic stage 13, RNA in situ); (embryonic stage 14, RNA in situ); 2 more
- CG31088: (embryonic stage 15, RNA in situ); (embryonic stage 13, RNA in situ); 2 more
- siz: (embryonic stage 15, RNA in situ); (embryonic stage 16, RNA in situ); 2 more
- Mcm2: (embryonic stage 13, RNA in situ); (embryonic stage 15, RNA in situ); 2 more
- Gbeta13F: (embryonic stage 13, RNA in situ); (embryonic stage 16, RNA in situ); 2 more
- neur: (embryonic stage 15, RNA in situ); (embryonic stage 13, RNA in situ); 2 more
- toe: (embryonic stage 14, RNA in situ); (embryonic stage 15, RNA in situ); 2 more
- nwk: (embryonic stage 14, RNA in situ); (embryonic stage 16, RNA in situ); 2 more
- His2Av: (embryonic stage 13, RNA in situ); (embryonic stage 15, RNA in situ); 2 more
- CG45263: (embryonic stage 15, RNA in situ); (embryonic stage 13, RNA in situ); 2 more
- CG10132: (embryonic stage 13, RNA in situ); (embryonic stage 14, RNA in situ); 2 more
- klu: (embryonic stage 14, RNA in situ); (embryonic stage 13, RNA in situ); 2 more
- CG9192: (embryonic stage 14, RNA in situ); (embryonic stage 13, RNA in situ); 2 more
- link: (embryonic stage 16, RNA in situ); (embryonic stage 15, RNA in situ); 2 more
- Ets65A: (embryonic stage 14, RNA in situ); (embryonic stage 15, RNA in situ); 2 more
- pros (prospero): (embryonic stage 16, RNA in situ); (embryonic stage 15, RNA in situ); 2 more
- Sulf1: (embryonic stage 13, RNA in situ); (embryonic stage 14, RNA in situ); 2 more
- repo: (embryonic stage 14, RNA in situ); (embryonic stage 15, RNA in situ); 2 more
- Mes2: (embryonic stage 14, RNA in situ); (embryonic stage 16, RNA in situ); 2 more
- Gdi: (embryonic stage 14, RNA in situ); (embryonic stage 13, RNA in situ); 2 more
- rho: (embryonic stage 15, RNA in situ); (embryonic stage 14, RNA in situ); 2 more
- CtsK2: (embryonic stage 13, RNA in situ); (embryonic stage 16, RNA in situ); 2 more
- CG14995: (embryonic stage 15, RNA in situ); (embryonic stage 13, RNA in situ); 2 more
- sosie: (embryonic stage 16, RNA in situ); (embryonic stage 13, RNA in situ); 2 more
- ru: (embryonic stage 14, RNA in situ); (embryonic stage 13, RNA in situ); 2 more
- aay: (embryonic stage 14, RNA in situ); (embryonic stage 13, RNA in situ); 2 more
- Atat: (embryonic stage 15, RNA in situ); (embryonic stage 14, RNA in situ); 2 more
- dbo (diablo): (embryonic stage 16, RNA in situ); (embryonic stage 15, RNA in situ); 2 more
- CG4133: (embryonic stage 16, RNA in situ); (embryonic stage 15, RNA in situ); 2 more
- Naam: (embryonic stage 15, RNA in situ); (embryonic stage 14, RNA in situ); 2 more
- CG30116: (embryonic stage 15, RNA in situ); (embryonic stage 13, RNA in situ); 2 more
- Cam (Calmodulin): (embryonic stage 14, RNA in situ); (embryonic stage 13, RNA in situ); 2 more
- E(spl)mbeta-HLH: (embryonic stage 14, RNA in situ); (embryonic stage 15, RNA in situ); 2 more
- rept: (embryonic stage 15, RNA in situ); (embryonic stage 16, RNA in situ); 2 more
- Blimp-1: (embryonic stage 13, RNA in situ); (embryonic stage 14, RNA in situ); 2 more
- spir: (embryonic stage 15, RNA in situ); (embryonic stage 13, RNA in situ); 2 more
- pdm2: (embryonic stage 14, RNA in situ); (embryonic stage 15, RNA in situ); 2 more
- ppk: (embryonic stage 16, RNA in situ); (embryonic stage 15, RNA in situ); 2 more
- Obp56a: (embryonic stage 14, RNA in situ); (embryonic stage 16, RNA in situ); 2 more
- Nrt: (embryonic stage 16, RNA in situ); (embryonic stage 14, RNA in situ); 2 more
- Trim9: (embryonic stage 14, RNA in situ); (embryonic stage 16, RNA in situ); 2 more
- CG12911: (embryonic stage 15, RNA in situ); (embryonic stage 13, RNA in situ); 2 more
- loco: (embryonic stage 15, RNA in situ); (embryonic stage 14, RNA in situ); 2 more
- Syt4: (embryonic stage 13, RNA in situ); (embryonic stage 14, RNA in situ); 2 more
- nvy: (embryonic stage 14, RNA in situ); (embryonic stage 16, RNA in situ); 2 more
- CG10953: (embryonic stage 15, RNA in situ); (embryonic stage 16, RNA in situ); 2 more
- eya: (embryonic stage 14, RNA in situ); (embryonic stage 13, RNA in situ); 2 more
- CG13203: (embryonic stage 15, RNA in situ); (embryonic stage 13, RNA in situ); 2 more
- CG14110: (embryonic stage 16, RNA in situ); (embryonic stage 15, RNA in situ); 2 more
- Kr-h1: (embryonic stage 16, RNA in situ); (embryonic stage 15, RNA in situ); 2 more
- Bug22: (embryonic stage 14, RNA in situ); (embryonic stage 16, RNA in situ); 2 more
- sv: (embryonic stage 16, RNA in situ); (embryonic stage 15, RNA in situ); 2 more
- dpn: (embryonic stage 14, RNA in situ); (embryonic stage 13, RNA in situ); 2 more
- msb1l: (embryonic stage 13, RNA in situ); (embryonic stage 15, RNA in situ); 2 more
- Su(H): (embryonic stage 14, RNA in situ); (embryonic stage 16, RNA in situ); 2 more
- CG6980: (embryonic stage 14, RNA in situ); (embryonic stage 13, RNA in situ); 2 more
- Klp68D: (embryonic stage 14, RNA in situ); (embryonic stage 15, RNA in situ); 2 more
- ZnT63C: (embryonic stage 16, RNA in situ); (embryonic stage 15, RNA in situ); 2 more
- ZnT35C: (embryonic stage 13, RNA in situ); (embryonic stage 14, RNA in situ); 2 more
- Gs2: (embryonic stage 13, RNA in situ); (embryonic stage 16, RNA in situ); 2 more
- CG13928 (uncharacterized protein): (embryonic stage 15, RNA in situ); (embryonic stage 14, RNA in situ); 2 more

Further genes annotated to more specific terms (137):
Scp2, CG11417, otp, qsm, TfAP-2, CG11041, SP555, Scgalpha, insc, Ude, trn, Tsp42Ef, AMPdeam, prd, rau, CG7381, dve, nAChRbeta3, Dr, CG14042, Hsp83, B-H2, CG17124, CG12374, shg,
jumu, mspo, TwdlE, Octbeta1R, ATP8A, cyr, Cpr62Bb, Pif1B, Hsp67Bc, CG13653, ems, sob, Dfd, bru3, nompA, lov, CG7920, oaf, noc, aos, CG17724, CG1273, al, Rab2, Dgk,
CG6055, Optix, Cph, Vajk4, CG30001, CRMP, Pif1A, Gapdh1, ase, chn, janA, CG7702, lbl, dpa, Act5C, seq, Scgbeta, Poxn, ato, CG3961, odd, Tdc1, rib, Dll, amos,
pit, bdl, Sox15, lola, CG5196, Dnaaf4, ktub, cnc, NtR, CG8172, Nrg, onecut, Toll-6, bero, CG7724, pip, CG17544, sens, peb, CG3085, sick, CG13627, spi, CG13532, CG3355,
Dyb, CG11275, Tsf2, wor, CG3618, CG11426, Hs3st-A, twz, CenG1A, Rfx, AnxB10, dpr13, CG4829, OdsH, Egfr, Fum1, DAT, pst, CG31675, CG11409, TP53INP, sc, comt, CG32006, CG2150,
rdo, CG10561, Ir25a, cato, CG12869, Obp28a, Rop, nw, Egfrap, CG8560, fd96Ca, dap

Structure: sensory nervous system primordium
Identifier: FBbt:00005551
Parent terms: is a primordium
Child terms with annotated genes: maxillary sensory complex primordium (44); labial sensory complex primordium (39); labral sensory complex primordium (35); ventral sensory complex primordium (179); dorsal sensory complex proper primordium (156)
